Organism: Homo sapiens
Source: ChEA3 tissue library, breast
Content: genes co-expressed with the factor in samples of this tissue

Co-expressed genes (300):
DUXB MT1H RP11-98H4.4 NDUFB4P10 CITED2 GPR132 RP11-700P18.1 GTF2B RP11-1H8.1 RPL21P132 RP11-62J1.3 KLRC4 RP11-629B11.4 MT1G RP11-278C7.2 AC078974.2 NEFHP1 RP11-492I2.1 ADGRG5 KLRC4-KLRK1 B3GALNT2 GPM6B CTD-2583A14.9 ATG12P2 ZNF630
KLRK1 NCBP2AS2 YWHABP2 MYO16 RALGAPB RP11-62E14.2 CTC-512J14.5 RPL34P31 AC097713.5 TNFAIP3 OR2K2 RPS26P43 MED26 RP5-859M6.1 SYTL3 RPL23AP68 RP4-575N6.2 MTND6P13 PITPNC1 ZNF671 MTATP6P24 SNTG2 SUMO4 RP11-536L3.4 RPL30P7
TRBV24-1 MTND1P5 CTB-47B8.1 CASS4 RP13-488H8.1 RP11-407P15.1 RP11-252I14.2 ETF1P2 RPS19P3 PTGER4 CD300LD RP11-549L6.2 KCTD9P4 RP11-223J6.1 FYN RP4-581F12.1 RP1-261D10.1 NLRP6 REXO1L6P DPPA5P4 SIK3 MTNR1B HLA-G AC008850.3 SSTR5
XCL1 KBTBD12 ZFAND5 EIF4BP5 USHBP1 SNRPGP5 ARL6IP1P1 SMAP2 DORIP1 CTC-326K19.6 GTF2F2P1 PRKN SSMEM1 PRR30 PCDHGC5 RP11-390K5.1 CTB-158E9.2 DYNLT4 RP11-147B8.4 TUBB8B EPHA10 RP11-101K23.1 HOXD10 RAB44 HLA-H
ALG1L7P PATE1 CTD-2525I3.8 ARAP2 GRIN2B RP11-1281K21.2 OR2AS1P RP11-1396O13.22 TPM3P4 XKRX RP11-429P7.1 AC008265.2 SPANXN1 EI24P4 AL138479.3 YTHDC1 HNRNPA1P23 TRIM48 GRM7 RPS28P1 PLA2G2F NWD2 RP11-269G24.8 RPL30P10 RP11-109N23.5
OR5J2 OR5BQ1P OR51G2 ZBTB32 TUBB7P OR2AS2P CDX2 WI2-88277B6.1 RP11-356C4.6 NFKBIB ZNF619P1 MED15P1 RP11-414C16.1 OR8B8 SNX9 RP11-187E13.3 RP11-529A4.5 DNM1P17 TP53TG3E RP11-160C18.5 KB-226F1.5 RP11-568G20.2 RP11-676F20.2 EIF4EBP2P3 CPLX4
RP11-313I2.8 KRTAP20-3 ENSAP1 OR3B1P RP11-93K22.7 DPPA5P1 RPL29P29 RP11-232A1.2 RP11-497J7.4 RP11-788M5.3 AF146191.8 HSPE1P1 OR6C73P CTD-2033A16.2 COX6B1P1 IRGC RP11-320J16.1 RP11-419N10.6 RP11-59D5__B.3 NDUFB4P11 AC016831.6 RP11-339D20.1 OC90 SIGLEC28P ATP1B1P1
MYMK OR51A7 THEMIS BOLA3P2 TBC1D3F TAC4 RP11-560G2.2 OR8G2P IGLVI-63 MGAT2P1 RP13-150K15.1 OR2D3 GUCA1C RP11-592N21.1 TRGVA RP11-606M12.1 CTB-88F18.2 VPS37A AKR1B1P2 POTEB2 RP11-266L9.4 RP11-744D14.1 ADAM30 POTEB RP5-1163L11.2
C18orf63 CNN2P10 RP11-453D16.2 VIPR2 GPR78 ELL2P4 MGAT4C DNAAF3 AC009518.3 RPL17P12 OR5B10P NFATC2 CD96 VN1R3 ACTR3BP3 DDX25 RP11-177N22.2 BORCS7-ASMT NMB TP53TG3C RP5-1049N15.2 MRM3P1 RP11-475I24.1 RP11-18B3.2 REXO1L10P
CD2 HMGB1P14 RSPH10B RP11-167P22.4 RP11-766H1.1 USP29 TRMT112P4 TP53TG3 SPANXN5 C19orf47 CPEB3 CTAGE10P CCDC12 RP11-25I15.1 CTAGE14P OR13D1 RP11-160H12.3 RP11-747H12.7 RP11-143H17.1 RP11-50O21.1 SMAD9 REXO1L2P RP11-4K3__A.3 RP11-113C12.8 BSX
CCNQP1 RP11-395C3.1 RP11-384C12.1 AHCYP7 RP11-382A18.3 HNRNPCL4 TUBB8 MTATP6P7 AC136352.1 AC007256.5 TRAV13-1 MYLIP RP4-612B18.1 PRKCH GNLY TPRX1P1 KB-1562D12.2 RP11-1110J8.1 INMT GOLGA2P4 HSP90B3P SAGE1 GLP1R RP6-191P20.3 RASGEF1B
UBIAD1 RP11-494K3.2 KCNA3 PSMC1P2 RPS6P2 ZNF962P LEKR1 GPAA1P2 RP11-401E9.3 RP11-380D15.2 CDK19 ZNF563 CYP3A7 RP11-51L5.3 RBM22P3 AWAT1 RP11-432M8.10 RPS27P25 OR51J1 TENT4B FAM9B CYCSP53 FBXO43 ZSCAN20 RP11-268P4.2

Transcription factor: PBX4 (PBX homeobox 4)
